Organism: Saccharomyces cerevisiae
Source: YeastEnrichr library GO Biological Process 2018
Set type: genes annotated to a Gene Ontology biological process

Genes (10):
- MDM38 (ribosome-binding protein MDM38)
- VHS3 (phosphopantothenoylcysteine decarboxylase complex subunit VHS3)
- NHA1 (Nha1p)
- TOK1 (Tok1p)
- NHX1 (bifunctional K:H/Na:H antiporter NHX1)
- TRK1 (Trk1p)
- PPZ2 (salt homeostasis regulator)
- TRK2 (Trk2p)
- COS3 (Cos3p)
- PPZ1 (salt homeostasis regulator)

Gene set: cellular monovalent inorganic cation homeostasis (GO:0030004)
